# M21

Organism: Homo sapiens
Source: Enrichr library ARCHS4 Cell-lines
Set type: genes most highly and specifically expressed in a cell line or tissue across uniformly processed public RNA-seq samples
Resource: http://amp.pharm.mssm.edu/archs4

Genes (2394):
A2M, AADACL3, AAK1, AANAT, ABCA9, ABCB10P1, ABCB4, ABI3, ABR, ACKR5, ACOT11, ACOT12, ACP3, ACRBP, ACSL1, ACSM5, ACTG1P16, ACTG1P22, ACTG1P3, ACTL10, ACY3, ADAM18, ADAM28, ADAM30, ADAM32,
ADAMTS10, ADAMTS17, ADAMTS7P1, ADAMTSL2, ADAP2, ADCY10P1, ADCY4, ADCY7, ADGB, ADGRE1, ADGRE2, ADGRE3, ADGRE4P, ADGRF5P1, ADGRG1, ADGRG4, ADGRG5, ADORA3, ADPRH, ADRB1, ADRB2, ADRB3, AGBL1, AGKP1, AGRP,
AGXT2, AHCYP2, AHCYP7, AIF1, AIFM3, AKAP13, AKIRIN1P2, AKNA, AKR1B15, AKR1B1P1, ALDH7A1P2, ALG1L10P, ALG1L2, ALOX15B, ALOX5, ALOX5AP, ALPK1, ALPK3, AMD1P1, AMELX, AMPD3, AMY2B, AMZ2P2, ANGPTL6, ANKAR,
ANKDD1A, ANKDD1B, ANKLE1, ANKRD13D, ANKRD18DP, ANKRD20A19P, ANKRD26P3, ANKRD26P4, ANKRD30A, ANKRD30BL, ANKRD34A, ANKRD44, ANKRD66, ANKUB1, ANOS1, ANOS2P, ANXA13, AOAH, AOX2P, AP1B1, AP1B1P1, APAF1, APBA1, APBB1IP, APOBR,
APOC2, APOC4-APOC2, APOE, APOL6, AQP7, ARAP1, ARG1, ARGFXP1, ARHGAP12, ARHGAP15, ARHGAP19-SLIT1, ARHGAP20, ARHGAP22, ARHGAP23P1, ARHGAP24, ARHGAP25, ARHGAP26, ARHGAP27, ARHGAP30, ARHGAP31, ARHGAP4, ARHGAP42P4, ARHGAP45, ARHGAP6, ARHGAP9,
ARHGDIB, ARHGEF40, ARHGEF6, ARID5A, ARL11, ARL13A, ARL5C, ARMCX4, ARR3, ARRB2, ARRDC5, ART1, ART2P, ASAH1, ASB14, ASCL2, ASCL3, ASCL4, ASH1L, ASPA, ASS1P1, ASTN1, ATAD2B, ATF1P1, ATG12P2,
ATG16L2, ATM, ATOH8, ATP5F1AP10, ATP5MC2P3, ATP5MFP6, ATP5MGL, ATP5PBP1, ATP5PDP4, ATP6V0CP1, ATP6V0E1P2, ATP6V1G1P4, ATP6V1G1P6, ATP6V1G1P7, ATP8A2P2, ATP8A2P3, ATP8B4, ATP9B, ATXN3, AVIL, AVPR2, AZIN2, B3GALNT1P1, B3GNT5, B4GALNT2,
BACH1, BASP1P1, BATF, BATF3, BAZ2B, BCAS2P2, BCL2, BCL2A1, BCLAF1P1, BCLAF1P2, BCO2, BDP1, BEND7P1, BEST1, BHLHE41, BIN1, BIN2, BLACE, BLNK, BMP2K, BMS1P13, BMS1P17, BMS1P4, BNIP3P16, BNIP3P27,
BNIP3P5, BNIP3P8, BOD1L1, BPIFA4P, BPIFC, BRCC3P1, BRD10, BRD7P2, BRD7P4, BRD7P6, BRINP2, BTBD18, BTBD19, BTF3P7, BTG2, BTK, BTNL2, BTNL8, BUB3P1, C1DP5, C1QA, C1QB, C1QC, C1QTNF4, C2,
C2orf92, C3, C3AR1, C5AR1, C9orf72, CA5AP1, CABP4, CACNA1A, CACNA1D, CACNA1E, CACNA2D4, CACNB4, CACNG3, CACNG5, CADM3, CALCA, CALM2P3, CAMP, CAP2P1, CAPN3, CAPNS2, CARD11, CARD8, CARD9, CARNS1,
CASP1, CASP5, CASQ2, CASR, CASS4, CATIP, CATSPER2, CATSPER2P1, CBX1P2, CBX3P4, CBX3P5, CBX5P1, CC2D2B, CCDC102B, CCDC122, CCDC125, CCDC13, CCDC144BP, CCDC144CP, CCDC146, CCDC172, CCDC180, CCDC182, CCDC200, CCDC30,
CCDC40, CCDC60, CCDC62, CCDC7, CCDC73, CCDC88B, CCDC89, CCL17, CCL2, CCL3, CCL3L1, CCL3L3, CCL4, CCL4L2, CCL8, CCNB1IP1P1, CCNG1P1, CCNJP1, CCNJP2, CCR1, CCR5, CCR9, CCRL2, CD14, CD163,
CD177, CD180, CD1D, CD1E, CD209, CD226, CD244, CD24P4, CD274, CD300A, CD300C, CD300E, CD300LB, CD300LF, CD302, CD33, CD34, CD37, CD4, CD40, CD5, CD53, CD5L, CD68, CD69,
CD74, CD80, CD83, CD84, CD86, CD93, CDC14C, CDC42EP3P1, CDC42P5, CDH23, CDHR1, CDK11A, CDK2AP2P2, CDY4P, CEACAM21, CEACAM3, CEACAM4, CEACAMP1, CEBPD, CECR2, CELA3B, CELF2, CELF6, CENPUP2, CEP170,
CEP170P1, CEP295NL, CEP350, CES4A, CETN4P, CFAP69, CFAP74, CFAP77, CFL1P1, CFL1P5, CFLAR, CFTR, CH25H, CHCHD4P3, CHD7, CHD9, CHFR, CHI3L1, CHI3L2, CHIT1, CHMP4BP1, CHN2, CHORDC2P, CHP2, CHRNA2,
CHRNG, CHST1, CIAO2AP2, CICP13, CICP2, CIITA, CIMAP1B, CIMIP2A, CIMIP2B, CLCA1, CLEC17A, CLEC19A, CLEC2A, CLEC4D, CLEC5A, CLEC7A, CLEC9A, CLECL1, CLIC4P2, CLK1, CLLU1, CLPS, CLUHP6, CMAHP, CMKLR1,
CMTM1, CMTM2, CMYA5, CNBD1, CNDP2, CNGA3, CNPY3, CNTN6, CNTNAP5, COL8A2, COLEC10, CORO1A, COX6B1P3, COX6CP12, COX6CP16, COX6CP17, COX6CP3, COX7BP2, CPA6, CPEB3, CPEB4, CPM, CPNE5, CPNE6, CPNE9,
CPO, CR1, CRACDL, CRHBP, CRHR2, CRIP1P3, CRIPTOP5, CRIPTOP6, CROCC, CROCCP3, CROCCP4, CRYBB1, CRYGEP, CSF1R, CSF2RA, CSF2RB, CSF3R, CSNK1G2P1, CST7, CTAGE12P, CTBP2P6, CTLA4, CTNNA3, CTSB, CTSLP8,
CTSS, CTTNBP2, CTTNBP2NL, CTXN3, CX3CR1, CXCL10, CXCL16, CXCR1, CXCR2, CXCR6, CYBB, CYCSP1, CYCSP28, CYCSP29, CYCSP35, CYCSP4, CYFIP1, CYLC2, CYP26C1, CYP2C9, CYP2T3P, CYP46A1, CYP4F8, CYRIA, CYTH4,
CYTIP, CYTL1, DACT1, DACT3, DAGLB, DAPP1, DAZ4, DBIP2, DCAF13P3, DCHS1, DDX10P1, DDX39BP2, DDX3Y, DDX43, DDX50P1, DDX60L, DEF6, DEFB122, DEFB124, DENND1C, DENND3, DEPDC5, DGKA, DHRS9, DHX15,
DHX58, DIAPH2, DIP2A, DISC1, DISP1, DLEU7, DLG2, DLGAP2, DLGAP3, DMP1, DNAH1, DNAH10OS, DNAJA4, DNAJB1, DNM1P47, DNM3, DOCK10, DOCK11, DOCK2, DOCK3, DOCK4, DOCK8, DOK3, DPEP2, DPPA2P3,
DPPA3P1, DPPA3P2, DPRXP4, DPRXP5, DPRXP6, DPYS, DRICH1, DSCAM, DSG4, DSTNP1, DTX2P1, DUSP1, DUSP28, DUSP29, DUSP8P5, DUTP7, DUX4L18, DUX4L37, DUX4L50, DUXAP4, DUXB, DYNAP, DYNLT4, DYNLT5, EBI3,
EDDM3CP, EEF1B2P7, EEF1DP7, EFCAB13, EFCAB3, EFCAB5, EFL1P2, EGLN1P1, EGR2, EGR3, EIF1P7, EIF2S2P5, EIF3LP1, EIF4A1P8, EIF4BP8, EIF4BP9, EIF4E1B, EIF4E2P2, EIF4EBP2P2, ELAVL4, ELF1, ELL2P1, ELMO1, ELN, ELOCP28,
EMILIN1, ENO1P3, ENO4, ENPP6, ENPP7, ENPP7P1, ENPP7P10, ENPP7P11, ENSAP3, ENTPD1, EP300, EPB41L2, EPB41L3, EPHB3, EPPIN, EPSTI1, ERC1, ERICH1, ERMN, ERP27, ERVFRD-1, ERVW-1, ETS2, ETV6, EVI2A,
EVI2B, EVL, EXD1, FABP5P12, FABP7P1, FADS6, FAM149A, FAM153A, FAM157A, FAM169BP, FAM177B, FAM186A, FAM216B, FAM228A, FAM228B, FAM231D, FAM27D1, FAM47C, FAM78A, FAM81B, FAM90A24, FAM91A3P, FAR2, FBXO15, FBXO24,
FBXO47, FBXW12, FCAMR, FCAR, FCER1G, FCGBP, FCGR1A, FCGR1BP, FCGR1CP, FCGR2A, FCGR2B, FCGR2C, FCGR3A, FCGR3B, FCGRT, FCHO1, FCHSD2, FCRL1, FCRL3, FCRL4, FCRL5, FCRL6, FDPSP3, FDPSP7, FERMT3,
FES, FEZF2, FFAR1, FFAR2, FFAR3, FFAR4, FGD2, FGD3, FGD4, FGF20, FGF7, FGL2, FGR, FHAD1, FHOD1, FKBP15, FKBP1AP2, FKBP5, FLACC1, FLI1, FLT1, FMN1, FMNL1, FMNL3, FNBP4,
FNTAP1, FOLR2, FOS, FOSB, FOXP2, FPR1, FPR2, FPR3, FRG1KP, FRK, FRMD4A, FRMD4B, FRS3, FSHR, FTH1P1, FTH1P24, FTH1P25, FUNDC2P4, FUT9, FYB1, G0S2, GAB3, GABRA4, GABRA6, GABRB2,
GABRR2, GADD45G, GADL1, GAL3ST4, GALNT17, GALNT8, GALR1, GANC, GAPDHP31, GAPDHP36, GAPDHP39, GAPDHP42, GAPDHP47, GAPDHP51, GAPDHP61, GAPDHP72, GAPT, GAREM1, GARNL3, GAS7, GATM, GBGT1, GBP5, GCM2, GCNT1P3,
GCNT2P1, GCNT7, GDF3, GDF9, GDPD4, GEMIN2P2, GGTA1P, GGTA2P, GHRL, GHSR, GIMAP1, GIMAP2, GIMAP4, GIMAP5, GIMAP6, GIMAP7, GIMAP8, GIPC3, GIT2, GJA1P1, GJA6P, GKN2, GLDN, GLI1, GLRA3,
GLRX, GLT1D1, GLULP4, GLULP5, GLYAT, GMFG, GMIP, GNA15, GNG5P3, GNG7, GNGT2, GNLY, GOLGA2P11, GOLGA4, GOLGA5P1, GOLGA6C, GOLGA6L11P, GOLGA8H, GOLGA8K, GOLGA8N, GOLGA8O, GOLGA8Q, GOLGA8R, GOLGA8VP, GPAA1P1,
GPAT2, GPIHBP1, GPR132, GPR148, GPR152, GPR18, GPR183, GPR34, GPR61, GPR65, GPR79P, GPR84, GPRASP1, GPRC6A, GPRIN3, GPS2P2, GPSM3, GPX6, GRAP, GRAPL, GRID2, GRIK1, GRIK5, GRK1, GSG1,
GSG1L, GSN, GSTM1, GSTM2, GSTM3, GSTM3P2, GSTM5, GUCA1C, GUCY1A1, GVINP1, GVQW1, GYG1P3, H1-1, H1-12P, H1-8, H2AB2, H2AC10P, H2AC9P, H2AZP1, H2AZP4, H2BC18, H2BC2P, H2BC3, H2BP1, H2BP2,
H3-4, H3-7, H3C11, H3P38, H3P4, H4C6, H4C7, HAAO, HACD4, HAMP, HAUS1P1, HAVCR2, HBB, HCAR2, HCG22, HCG4B, HCG4P8, HCK, HCLS1, HCST, HDAC9, HEATR4, HGF, HHATL, HHIPL1,
HIF1AP1, HIGD1AP14, HIGD1AP17, HIGD1C, HIVEP3, HK3, HLA-DMA, HLA-DMB, HLA-DOA, HLA-DPA1, HLA-DPB1, HLA-DPB2, HLA-DQA1, HLA-DQB1, HLA-DQB2, HLA-DRA, HLA-DRB1, HLA-DRB3, HLA-DRB5, HLA-E, HLA-U, HLA-V, HLA-Z, HLX, HMGB1P14,
HMGB1P17, HMGB1P21, HMGB1P23, HMGB1P3, HMGB3P13, HMGB3P15, HMGB3P32, HMGB3P4, HMGB3P9, HMGN1P10, HMGN1P15, HMGN1P24, HMGN1P4, HMGN1P7, HMGN1P8, HMGN2P28, HMGN2P38, HNRNPA1P11, HNRNPA1P14, HNRNPA1P15, HNRNPA1P2, HNRNPA1P20, HNRNPA1P31, HNRNPA1P5, HNRNPA1P68,
HNRNPA1P7, HNRNPA1P76, HNRNPA3P15, HNRNPA3P16, HNRNPA3P6, HNRNPA3P7, HNRNPH1P1, HNRNPRP1, HPGDS, HPSE, HRNR, HS3ST1, HS3ST4, HSD17B14, HSD17B7P1, HSD3BP1, HSFY2, HSP90AB4P, HSPA1A, HSPA1B, HSPA2, HSPA6, HSPA7, HSPA8P1, HSPA8P3,
HSPBAP1, HSPE1P11, HSPE1P13, HSPE1P16, HSPE1P19, HSPE1P2, HSPE1P26, HSPE1P27, HSPE1P28, HTR1DP1, HTR2A, HTRA1, HTRA4, HVCN1, ICOSLG, IER5, IFFO1, IFI16, IFI44, IFI44L, IFIT6P, IFITM10, IFNA22P, IFNE, IFNGR1,
IFNK, IFNLR1, IFNW1, IGF1, IGFL2, IGHEP2, IGHV7-34-1, IGKC, IGLON5, IGLV7-46, IGLVIVOR22-2, IGSF10, IGSF21, IGSF22, IGSF5, IGSF6, IKBKE, IKZF1, IKZF2, IL10, IL10RA, IL12RB1, IL16, IL17RA, IL18BP,
IL18RAP, IL1A, IL1B, IL1R2, IL1RAP, IL26, IL27, IL3, IL36B, IL38, IL3RA, IL4I1, IL4R, IL6R, IL6STP1, IL9RP4, IMMP1LP1, INKA1, INPP5D, INSYN2B, INTU, IPCEF1, IQCF1, IQCF2, IQCF3,
IRAG1, IRAG2, IRAK3, IRF1, IRF5, IRF5P1, IRF7, IRF8, IRF9, ISCA2P1, ITGA9, ITGAL, ITGAM, ITGAX, ITGB2, ITGB3, ITGB7, ITIH4, ITK, ITM2B, ITM2BP1, ITPR2, ITPRID1, ITSN2, IYD,
JAK2, JAK3, JAM2, JAZF1, JDP2, JUN, KARS1P3, KASH5, KAT6A, KATNBL1P2, KBTBD12, KCNA5, KCNB1, KCNC3, KCNE3, KCNG2, KCNIP1, KCNJ1, KCNJ5, KCNJ9, KCNK13, KCNK17, KCNK6, KCNMA1, KCNMB1,
KCNQ1, KCNQ3, KCNT1, KCTD12, KCTD4, KCTD9P1, KCTD9P3, KCTD9P4, KDM5D, KHDRBS2, KHDRBS3, KIAA0825, KIAA1328, KIAA2012, KIF21B, KIF26B, KIR3DX1, KLF2, KLF3P1, KLF4P1, KLF8, KLHDC1, KLHL2P1, KLHL33, KLHL6,
KLKP1, KLRC1, KLRD1, KMT2C, KMT2D, KNCN, KNOP1P1, KNOP1P4, KRT17P1, KRT17P2, KRT17P6, KRT18P31, KRT18P32, KRT18P4, KRT18P57, KRT19P2, KRT24, KRT26, KRT36, KRT42P, KRT8P20, KRT8P26, KRT8P39, KRT8P4, KRT8P46,
KRTAP16-1, KRTAP3-2, KRTAP5-3, KY, L3MBTL4, LAIR1, LAIR2, LAPTM5, LARP1P1, LARP4P, LAT2, LAX1, LCP2, LDHAL6B, LDLRAD4, LGALS13, LGALS9, LGALS9B, LHCGR, LHFPL2, LHFPL5, LILRA1, LILRA2, LILRA3, LILRA4,
LILRA6, LILRB1, LILRB2, LILRB3, LILRB4, LILRB5, LINC00431, LINGO3, LIPF, LIPN, LMO2, LOXL3, LPAR5, LPAR6, LPCAT2, LPL, LPO, LRIT2, LRMDA, LRP1, LRRC18, LRRC25, LRRC37A15P, LRRC37A6P, LRRC4,
LRRC52, LRRC55, LRRC74A, LRRK1, LRRK2, LRRTM2, LRTM1, LRTM3, LSP1, LST1, LTC4S, LTF, LTO1P1, LTV1P1, LURAP1, LY75, LY75-CD302, LY86, LY96, LYL1, LYN, LYNX1, LYST, LYVE1, LYZL4,
M1AP, MAB21L3, MACF1, MACROD2, MAF, MAFB, MAGEB3, MAML2, MAML3, MAN1C1, MAP2K1P1, MAP3K19, MAP4K1, MAPRE1P1, MARCHF1, MARK2P4, MARK3P1, MAST3, MATK, MBOAT4, MC2R, MC5R, MCEMP1, MCF2, MCF2L,
MCF2L2, MDM4, ME2P1, MED12L, MED28P7, MEF2A, MEF2C, MEI4, MEIKIN, MEP1B, MEPE, MERTK, METTL21AP1, METTL21EP, MFAP1P1, MFNG, MFSD1P1, MGAM, MGAT4A, MGAT4EP, MICAL1, MICU3, MILR1, MINAR2, MIP,
MIX23P1, MIX23P3, MKNK1, MKRN5P, MLC1, MLIP, MLKL, MLXIPL, MMP8, MMRN1, MNDA, MOB3C, MOG, MORC1, MOV10L1, MPEG1, MPP4, MR1, MRC1, MRGPRG, MRO, MROH7, MRPL2P1, MRPL37P1, MRPL3P1,
MRPL42P6, MRPL49P1, MRPL53P1, MRPL57P3, MRPS10P1, MRPS21P6, MRPS21P9, MRRFP1, MS4A14, MS4A15, MS4A4A, MS4A5, MS4A6A, MS4A6E, MS4A7, MSLN, MSR1, MSS51, MT3, MTATP6P11, MTATP6P29, MTCO1P11, MTCO1P12, MTCO1P23, MTCO1P8,
MTCO2P15, MTCO2P19, MTCO2P22, MTCO3P11, MTCO3P17, MTCO3P28, MTCYBP28, MTCYBP3, MTND1P11, MTND1P23, MTND1P9, MTND2P30, MTND2P8, MTND3P25, MTND4LP13, MTND4LP7, MTND4P14, MTND4P15, MTND4P23, MTND5P14, MTND5P2, MTND5P20, MTND5P32, MTND5P35, MTND5P9,
MTND6P18, MTND6P5, MTSS1, MUC21, MUC22, MUCL3, MUPP, MUSK, MUSTN1, MX1, MX2, MYBPC3, MYBPH, MYH3, MYL1, MYO15B, MYO18A, MYO1F, MYO1G, MYO5BP3, MYO7A, MYO9B, MZT1P1, N4BP2L1, N4BP2L2,
NAGK, NAIP, NANOGNBP3, NANOGP2, NANOGP5, NAP1L4P1, NAPSB, NAV3, NBPF21P, NCF1, NCF1B, NCF1C, NCF2, NCF4, NCK2, NCKAP1L, NCKAP5, NCOR2, NCR3, NDP, NDUFA3P1, NDUFA3P2, NDUFAF4P1, NDUFAF4P3, NDUFB1P2,
NDUFB4P3, NDUFS5P1, NEFH, NELL1, NENFP2, NEUROD4, NEUROG3, NEXMIF, NFAM1, NFATC2, NFKBID, NFKBIZ, NIBAN3, NIFKP9, NIPSNAP3B, NKAPL, NLGN3, NLGN4Y, NLRC4, NLRC5, NLRP3, NLRP4, NLRP8, NMD3P1, NMUR1,
NNAT, NOD1, NOPCHAP1, NOTCH4, NOX5, NPAP1, NPAP1P2, NPHP3-ACAD11, NPIPA8, NPIPB11, NPIPB3, NPIPB4, NPIPB5, NPL, NPM1P19, NPM1P25, NPM1P52, NPY1R, NR4A2, NR4A3, NRBF2P5, NRROS, NSFP1, NSRP1P1, NUDT19P5,
NUP210L, NUTM2E, NUTM2G, NUTM2HP, NXF1, NXNL2, NXPE1, OAS2, OCM, OCSTAMP, ODAD2P1, ODF4, OGFRL1, OLA1P3, OLFML2B, OLFML3, OLR1, OMD, OMG, OPCML, OPRM1, OR10AD1, OR10AE1P, OR11H12, OR13D3P,
OR1AB1P, OR1F12P, OR1H1P, OR1L4, OR2A2, OR2A3P, OR2B11, OR2H1, OR2J2, OR2L5, OR2L9P, OR2P1P, OR2R1P, OR2W1, OR2Z1, OR4D1, OR4F21, OR4F7P, OR52B3P, OR52B5P, OR52B6, OR52H1, OR52K3P, OR52N4, OR52P1,
OR52T1P, OR5B12, OR6A2, OR6F1, OR6L1P, OR7A17, OR7A5, OR7E11P, OR7E22P, OR7E41P, OR7E62P, OR8A1, OR8C1P, OR8G1, OR8S1, OR9Q1, OSCAR, OSM, OTUD1, OTULINL, OVCH2, OXER1, OXGR1, P2RX4, P2RX7,
P2RY12, P2RY13, P2RY6, PABPC1P1, PADI1, PADI2, PADI6, PAG1, PALD1, PARP14, PARP15, PARVG, PATE4, PATL2, PAX4, PBRM1, PCDH12, PCDH15, PCDH18, PCED1B, PCNPP1, PCNX2, PCSK5, PDCD1LG2, PDCD5P1,
PDE1B, PDE1C, PDE3B, PDE4B, PDE4DIPP1, PDGFA, PDGFB, PDIA3P2, PDK4, PDLIM1P3, PDLIM1P4, PDPK2P, PDPN, PDSS1P1, PDSS1P2, PDXDC2P, PDZD9, PEAK1, PEBP1P3, PEBP4, PECAM1, PELI1, PER1, PFKFB3, PFN1P12,
PFN1P4, PGAM1P11, PGAM1P6, PGM5, PGM5P2, PHB1P19, PHB1P5, PHB1P6, PHB2P1, PHF11, PHKG1P1, PHOSPHO1, PHYKPL, PIGFP2, PIGHP1, PIK3AP1, PIK3CG, PIK3IP1, PIK3R1, PIK3R5, PIK3R6, PILRA, PKHD1, PKNOX2, PLA2G2C,
PLA2G2D, PLA2G7, PLAUR, PLCB2, PLCL2, PLCZ1, PLD4, PLEK, PLEKHA3P1, PLEKHG5, PLEKHM1P1, PLEKHO1, PLEKHO2, PLET1, PLGLA, PLGLB2, PLIN5, PLK3, PLPP7, PLSCR2, PLVAP, PLXDC1, PLXDC2, PM20D1, PMP2,
PMS2P11, PMS2P9, PNLIP, PNLIPRP1, PNMA8B, PNOC, POLHP1, POLR2CP1, POLR2J2, POLR3DP1, POM121B, POM121L7P, POMC, POPDC2, POTEA, POU2F2, POU3F1, POU3F4, POU5F2, PPARD, PPIAL4E, PPIAP2, PPIAP28, PPM1M, PPP1R15A,
PPP1R26P1, PPP1R2P4, PPP1R8P1, PPP2R2B, PPP5D1P, PRAM1, PRAMEF15, PRB1, PRDM1, PRDM7, PRELID1P3, PRELID2P1, PRELID3BP4, PREX1, PRKCD, PRKCH, PRKN, PRKXP1, PRKY, PRMT1P1, PROK2, PROX2, PRPF38B, PRR13P2, PRR13P5,
PRR23C, PRR32, PRR5-ARHGAP8, PRR9, PRSS51, PSAT1P2, PSMA6P1, PSMD10P1, PSMD10P2, PSMD8P1, PSPC1P1, PSTPIP1, PTAFR, PTCHD3, PTCRA, PTGER4, PTGER4P2, PTGES3P2, PTGIR, PTGS1, PTMAP4, PTP4A1P3, PTPN2, PTPN5, PTPN6,
PTPRC, PTPRE, PTPRJ, PTPRO, PTPRZ1, PTTG1P1, PTTG2, PVRIG, PWWP2AP1, PYHIN1, PZP2P, QKI, QTRT1P1, R3HDML, RAB39A, RAB3IL1, RAD17P2, RAD23BP1, RAP1AP, RAPGEF1, RAPGEF2, RAPGEF6, RASAL3, RASD1, RASGEF1B,
RASGEF1C, RASGRP2, RASGRP3, RASGRP4, RASL10A, RASL11A, RASSF10, RASSF2, RASSF4, RASSF8, RAX2, RBBP8P1, RBM17P4, RBM19, RBM43P1, RBM5, RBM6, RBMS1P1, RBMS2P1, RBMX2P1, RBMY2FP, RBPMSLP, RCBTB2, RCSD1, RDH16,
REL, RELT, RENBP, RETN, REXO1L1P, REXO1L6P, RFPL1, RFPL4AP1, RFTN1P1, RGL1, RGL3, RGPD4, RGPD5, RGPD8, RGR, RGS1, RGS10, RGS12, RGS16, RGS17P1, RGS18, RGS19, RGS2, RGSL1, RHBDF2,
RHO, RHOQP2, RIMBP3C, RIN2, RIN3, RIPK3, RLBP1, RLN3, RNASE1, RNASE2, RNASE3, RNASE6, RNASE8, RNASET2, RNF113B, RNF126P1, RNF175, RNF213, RNPS1P1, ROCK1, ROCK1P1, RPA4, RPAP2, RPEP3, RPGRIP1,
RPL10AP1, RPL12P29, RPL12P36, RPL12P9, RPL13P4, RPL18AP2, RPL19P11, RPL19P14, RPL21P123, RPL21P135, RPL21P136, RPL21P17, RPL22P19, RPL23AP11, RPL23AP30, RPL23AP34, RPL23AP35, RPL23AP50, RPL23AP51, RPL23AP52, RPL23AP55, RPL23AP58, RPL23AP66, RPL23AP67, RPL23AP90,
RPL26P9, RPL27AP8, RPL29P14, RPL31P49, RPL31P58, RPL31P60, RPL32P1, RPL34P21, RPL34P6, RPL35AP3, RPL35AP32, RPL35P3, RPL35P6, RPL36AP41, RPL36AP45, RPL39P26, RPL3P1, RPL3P6, RPL4P6, RPL5P23, RPL5P4, RPL6P8, RPL6P9, RPL7AP3, RPL7AP65,
RPL7AP71, RPL7L1P10, RPL7P14, RPL7P39, RPL7P46, RPL7P49, RPL9P33, RPS10P14, RPS12P20, RPS12P27, RPS12P31, RPS14P4, RPS15AP16, RPS15AP6, RPS16P5, RPS17P13, RPS20P15, RPS20P31, RPS23P10, RPS23P5, RPS24P12, RPS26P21, RPS26P43, RPS26P47, RPS27P15,
RPS27P16, RPS27P20, RPS2P41, RPS2P44, RPS3AP2, RPS3AP29, RPS3AP32, RPS3AP34, RPS3P2, RPS4XP5, RPS5P3, RPS6P25, RPS6P8, RPS7P9, RPSAP16, RPSAP67, RPSAP7, RPSAP70, RREB1, RRM2P2, RRN3P2, RSL24D1P8, RSRP1, RTEL1P1, RTL5,
RTTN, RUBCN, RUFY4, RUNX1, RUNX2, RYKP1, RYR1, S100A12, S100A8, S100A9, S100B, S100G, S100Z, SACK1C, SAFB2, SAGE4P, SALL1, SAMD11P1, SAMD9L, SAMM50P1, SAMSN1, SAP25, SASH3, SAT1, SAXO1,
SCAND3P1, SCAPER, SCARF1, SCIMP, SCIN, SCML2P2, SCML4, SCN1B, SCNN1G, SCRG1, SDCBPP1, SDCCAG8, SDHCP2, SDK1, SDR16C6P, SDR42E2, SELL, SELPLG, SEMA4D, SEPTIN14P19, SEPTIN4, SERPINA1, SERPINA2, SERPINB12, SERPINB9,
SERPING1, SERTM1, SERTM2, SETP10, SETP12, SETP16, SETP5, SETP6, SETSIP, SETX, SEZ6L, SF3A3P2, SFMBT2, SFTPD, SGK1, SH2B2, SH2B3, SH2D3C, SH2D4B, SH3BP2, SH3GL1P1, SH3GL1P2, SH3RF3, SH3TC1, SHC1P1,
SHE, SHF, SHISA6, SHISAL2A, SHTN1, SIGLEC10, SIGLEC11, SIGLEC12, SIGLEC14, SIGLEC15, SIGLEC16, SIGLEC17P, SIGLEC18P, SIGLEC22P, SIGLEC26P, SIGLEC5, SIGLEC7, SIGLEC8, SIGLEC9, SIPA1, SIPA1L2, SIRPA, SIRPAP1, SIRPB1, SIRPB2,
SIRPB3P, SKIL, SKINT1L, SLA, SLAMF1, SLAMF8, SLC10A2, SLC11A1, SLC12A6, SLC14A2, SLC15A2, SLC15A3, SLC18A3, SLC1A3, SLC22A24, SLC22A25, SLC24A4, SLC25A19, SLC25A34, SLC25A3P1, SLC25A6P3, SLC27A1, SLC2A3P4, SLC2A5, SLC2A9,
SLC30A2, SLC35F4, SLC35G5, SLC35G6, SLC36A2, SLC37A2, SLC49A3, SLC5A9, SLC68A2P, SLC6A17, SLC6A20, SLC6A21P, SLC6A5, SLC7A14, SLC7A7, SLC8A1, SLC8B1, SLC9A7P1, SLC9A9, SLCO2B1, SLFN11, SLFN12L, SLITRK2, SMAP2, SMARCE1P1,
SMARCE1P6, SMG1P1, SMG1P3, SMG1P5, SMG1P6, SMG1P7, SMIM23, SMIM35, SMYD1, SNAI3, SNRPCP13, SNRPCP4, SNRPD2P1, SNRPEP9, SNRPGP9, SNTN, SNX20, SNX29, SNX29P2, SOCS6, SORCS1, SORCS3, SORL1, SOST, SOWAHD,
SP100, SP110, SP140, SPA17P1, SPAAR, SPACA5, SPACA6, SPACA7, SPAG11B, SPATA13, SPATA31A6, SPATA31B1P, SPATA31F2P, SPATA6, SPATA6L, SPDYE10, SPDYE11, SPDYE16, SPDYE19P, SPDYE20P, SPDYE2B, SPDYE4, SPDYE5, SPECC1, SPI1,
SPMIP6, SPNS2, SPNS3, SPP1, SPRED1, SPTBN5, SPTLC2, SRGAP1, SRGAP2, SRGAP2B, SRGAP2C, SRGAP3, SRGN, SRP72P2, SRPK2P1, SRRM2, SSH1, SSH2, SSPN, SSPOP, SSX13P, SSX5, SSX7, ST13P10, ST13P15,
ST6GAL1, ST6GALNAC3, ST8SIA4, STAB1, STAC3, STAMBPL1, STARD5, STIMATE-MUSTN1, STK10, STK4, STMN1P1, STMN2, STPG2, STUM, STX11, STX16-NPEPL1, STX7, SUCLG2P2, SUCNR1, SUGT1P1, SUGT1P2, SULT1C5P, SUMO1P4, SUMO2P8, SUMO4,
SUPT20HL1, SUSD3, SUSD6, SWAP70, SYK, SYNDIG1, SYNPR, SYT11, SYT17, SYT6, SYTL3, SZT2, TAC4, TACC1P1, TACR2, TAGAP, TAL1, TAMALIN, TAPBPL, TAS1R2, TAS2R41, TAS2R42, TAS2R43, TAT, TATDN1P1,
TBC1D12, TBC1D22A, TBC1D3C, TBCAP3, TBXAS1, TCEA1P4, TCF3P1, TCHH, TCP10L3, TDRD10, TENM4, TEP1, TET2, TEX35, TEX38, TFEB, TFEC, TGFBR1, TGM3, TGM7, THAP12P3, THAP12P9, THEMIS2, THSD7B, TIFAB,
TIGD1, TIGD4, TIMD4, TIPE2, TIPE3, TKTL2, TLDC2, TLK1P1, TLN2, TLR1, TLR10, TLR12P, TLR2, TLR3, TLR4, TLR5, TLR6, TLR7, TLR8, TM6SF1, TMA16P2, TMC2, TMC3, TMC8, TMCC3,
TMED11P, TMEM106A, TMEM119, TMEM121B, TMEM132D, TMEM14EP, TMEM156, TMEM176A, TMEM176B, TMEM202, TMEM235, TMEM236, TMEM244, TMEM252, TMEM255B, TMEM52B, TMEM71, TMEM72, TMEM78, TMEM86A, TMEM95, TMIGD1, TMIGD2, TMIGD3, TMPPE,
TMPRSS11B, TMPRSS15, TMSB4XP1, TMSB4XP6, TMSB4XP8, TMSB4Y, TNF, TNFRSF10C, TNFRSF11A, TNFRSF13C, TNFRSF1B, TNFRSF25, TNFSF12, TNFSF13, TNFSF14, TNFSF8, TNN, TNPO1P1, TNR, TNRC18P1, TOPORSLP, TPM3P7, TPMTP2, TPRKBP2, TPRX1,
TPT1P10, TRAF3IP3, TRANK1, TRAPPC3L, TREHP1, TREM1, TREM2, TREML1, TREML4, TRGV3, TRGV4, TRGV8, TRIM22, TRIM34, TRIM38, TRIM42, TRIM46, TRIM6-TRIM34, TRIM60P14, TRIM61, TRIM63, TRIM80P, TRPC2, TRPC3, TRPC5OS,
TRPC6P1, TRPC7, TRPM2, TRPM3, TSGA10IP, TSHR, TSNAX-DISC1, TSPAN19, TSPAN32, TSPOAP1, TSPYL5, TSSK1A, TTC14, TTC3P1, TTYH2, TUBB4BP2, TUBB8, TUBBP10, TULP2, TUT7, TVP23A, TXLNGY, TXNDC8, TXNP1, TYMP,
TYRO3P, TYROBP, UBA52P7, UBA7, UBE2CP1, UBE2V2P4, UBL5P2, UBQLN3, ULK4, ULK4P1, UMODL1, UNGP1, UPB1, UPF3AP3, UQCRBP1, UQCRC2P1, USF1P1, USP17L11, USP17L15, USP17L2, USP17L20, USP17L4, USP4, USP53, USP8P1,
USP9Y, USP9YP21, USP9YP4, UTY, VASH1, VAV1, VDAC2P1, VDAC2P3, VMO1, VN1R2, VN1R21P, VN2R10P, VN2R1P, VNN1, VNN2, VPS13C, VPS26BP1, VSIG4, VSIR, VSTM2A, WAS, WBP2NL, WDFY3, WDFY4, WDR7,
WDR91, WFDC3, WHAMMP3, WIPF1, WIPF3, WNT2B, WSCD2, XAF1, XIRP1, YES1P1, YPEL5P2, YRDCP2, YWHAEP7, YY1P1, ZBP1, ZBTB12BP, ZBTB16, ZC3H10, ZC3H12D, ZCWPW1, ZDHHC15, ZDHHC4P1, ZEB2, ZFHX2, ZFHX3,
ZFP28, ZFP3, ZFP36, ZFP36L1, ZFP42, ZFP57, ZFP91-CNTF, ZFP92, ZFR2, ZFY, ZMAT1, ZMYND15, ZNF333, ZNF354B, ZNF407, ZNF415P1, ZNF438, ZNF439, ZNF454, ZNF467, ZNF469, ZNF470, ZNF471, ZNF490, ZNF565,
ZNF660, ZNF662, ZNF670-ZNF695, ZNF683, ZNF70, ZNF705G, ZNF723, ZNF725P, ZNF727, ZNF75BP, ZNF812P, ZNF839P1, ZNF840P, ZNF846, ZNF90P1, ZNRF2P3, ZRSR2, ZRSR2P1, ZSWIM6
